response to anisomycin
Homo sapiens, Gene Ontology annotations

Any process that results in a change in state or activity of a cell or an organism (in terms of movement, secretion, enzyme production, gene expression, etc.) as a result of an anisomycin stimulus.

Identifier: GO:0072739
Parent terms: is a response to chemical
Child terms with annotated genes: cellular response to anisomycin (3)
Aspect: biological process
Evidence codes: IMP mutant phenotype

Genes annotated directly (1):
- KAT7 (lysine acetyltransferase 7): involved in, IMP (regulates DNA replication origin binding; regulates transcription cis-regulatory region binding) PMID:21856198

Further genes annotated to more specific terms (3):
ATF2, JUN, MAPK13
